# PHOX2B (paired like homeobox 2B)

Organism: Homo sapiens
Source: RegNetwork

Targets (5):
TLX2 DBH ALK PHOX2A MSX1
